interleukin-17 receptor activity
Danio rerio, Gene Ontology annotations

Combining with any member of the interleukin-17 family of cytokines and transmitting the signal from one side of the membrane to the other to initiate a change in cell activity.

Identifier: GO:0030368
Synonyms: IL-17 receptor activity; IL-17R
Parent terms: is a cytokine receptor activity
Aspect: molecular function
Evidence codes: IBA biological aspect of ancestor; IEA electronic annotation

Genes annotated directly (2):
- il17rb (interleukin 17 receptor B): enables, IEA
- si:ch211-207e14.4 (si:ch211-207e14.4): enables, IEA

Genes annotated directly: enables, IEA; IBA (5):
- il17rd (interleukin 17 receptor D)
- wu:fl23c11 (wu:fl23c11)
- il17ra1a (interleukin 17 receptor A1a)
- il17rc (interleukin 17 receptor C)
- il17rel (interleukin 17 receptor E like)
